PRR23D2 (Homo sapiens): relations recorded in curated interaction databases

PRR23D2 interacts with IQUB (BioGRID) [PMID 32296183].